Organism: Homo sapiens
Source: Probes & Drugs

Targets (8):
- ADORA2A (adenosine A2a receptor): biochemical pActivity 5.17; cellular pActivity 6.0
- ALDH1A1 (aldehyde dehydrogenase 1 family member A1): biochemical pActivity 5.45
- CYP1A2 (cytochrome P450 family 1 subfamily A member 2): biochemical pActivity 6.0
- CYP3A4 (cytochrome P450 family 3 subfamily A member 4): biochemical pActivity 5.4
- HTR2C (5-hydroxytryptamine receptor 2C): cellular pActivity 5.77
- KDM4E (lysine demethylase 4E): biochemical pActivity 5.9
- MAOA (monoamine oxidase A): biochemical pActivity 6.14; cellular pActivity 6.08
- MAPK1 (mitogen-activated protein kinase 1): biochemical pActivity 5.2

Compound: TRIOXSALEN
